Organism: Homo sapiens
Source: miEAA, NPInter mature

microRNAs (1):
- hsa-miR-100-5p

microRNA set: H3F3A
